O-methyltransferase activity
Pseudomonas aeruginosa PAO1, Gene Ontology annotations

Catalysis of the transfer of a methyl group to the oxygen atom of an acceptor molecule.

Identifier: GO:0008171
Parent terms: is a methyltransferase activity
Child terms with annotated genes: carboxyl-O-methyltransferase activity (5); 3-demethylubiquinol 3-O-methyltransferase activity (1); RNA 2'-O-methyltransferase activity (4)
Aspect: molecular function
Evidence codes: IEA electronic annotation

Genes annotated directly (3):
- PA1200 (hypothetical protein): enables, IEA
- PA1402 (hypothetical protein): enables, IEA
- phzM (phenazine-specific methyltransferase): enables, IEA

Further genes annotated to more specific terms (10):
ftsJ, PA0175, PA0503, PA1563, PA3348, PA4422, PA4936, pcm, pilK, ubiG
